Disease: Kleefstra syndrome 2
Species: Xenopus tropicalis
Database: Alliance of Genome Resources disease annotations
Description: A Kleefstra syndrome that is characterized by delayed psychomotor development, variable intellectual disability, and mild dysmorphic features and has material basis in heterozygous mutation in the KMT2C gene on chromosome 7q36.
Identifier: DOID:0080598
Synonyms: KLEFS2; KMT2C-RELATED CONDITION; KMT2C-RELATED DISORDERS; KMT2C-RELATED NDD
Parent terms: is a autosomal dominant disease; is a Kleefstra syndrome; is a Musculoskeletal Abnormalities
Evidence codes: IEA electronic annotation

Associated genes (2):
- kmt2c (lysine methyltransferase 2C): implicated via orthology, IEA based on KMT2C (Hsa)
- kmt2d (lysine methyltransferase 2D): implicated via orthology, IEA based on trr (Dme)
